electron transport coupled proton transport
Saccharomyces cerevisiae S288C, Gene Ontology annotations

The transport of protons against an electrochemical gradient, using energy from electron transport.

Identifier: GO:0015990
Parent terms: is a energy coupled proton transmembrane transport, against electrochemical gradient
Aspect: biological process
Evidence codes: IDA direct assay

Genes annotated directly (1):
- TIS11 (Tis11p): involved in, IDA PMID:35858543
